heme degradation
Homo sapiens, HumanCyc, ConsensusPathDB

Genes (4):
- BLVRA (biliverdin reductase A)
- HMOX2 (heme oxygenase 2)
- BLVRB (biliverdin reductase B)
- HMOX1 (heme oxygenase 1)
